TIGD6 (tigger transposable element derived 6)
Homo sapiens, ChEA3 tissue library, brain

Content: genes co-expressed with the factor in samples of this tissue

Co-expressed genes (300):
FSCN1P1, SLC35G3, COXFA4L3, KRT18P1, PEBP1P1, FAM209A, ZNF575, RP11-5K16.3, KB-1433G4.1, GLULP3, RP11-454H13.1, SRRM5, HAUS1P3, RP11-116B19.2, RP11-342M1.6, RPL37AP1, MSH5-SAPCD1, AC009120.8, RP11-71C5.2, KRT18P52, UBA6, CTB-164L20.1, CLHC1, RP11-499O7.4, RPS20P15,
SNRPCP4, RP11-54O7.10, TRAV10, NPM1P36, ADTRP, SEPTIN4, RP11-98L12.2, MTATP6P17, MPZL1, H3P12, RP11-210K20.6, FUT4, OR2X1P, C19orf67, PPIAP10, RP11-501C14.7, SHLD2P1, PKD1L1, EIF4E2P2, GOLPH3L, RPL7P56, RP11-819M15.1, CTB-1144G6.5, AC087499.7, PRSS45P,
SPHAR, AC005281.1, RP11-571F15.2, TPI1P3, ZNF670, KRTAP9-6, LRTOMT, RELL1, EGFL8, RP11-73B2.6, RP13-401N8.3, WDR76, RPS4XP4, CATSPERD, TBCEL, AC079741.2, WIZP1, CHCHD3P3, AC009963.3, HMGN2P32, TBPL1, RP1-253B10.2, METAP1, RGSL1, CLEC7A,
RP11-118M12.2, AGGF1P10, TOP2A, RP11-110J1.2, DDX6P1, FGD6, HNRNPA1P33, RP11-440D17.2, RP13-210D15.9, KRT18P31, TOR3A, RP11-729L2.2, SLC12A7, RP11-829H16.2, NUP205, MTCO3P38, ASIC5, CLK1, ATP5PDP2, RAC1P2, IGLVIVOR22-2, YWHAZP4, RP11-368J21.3, EXOC3L2, RP11-69I13.1,
ZC3HAV1, RPP21, KLF2P4, SAA3P, UBXN2A, FBXO4, RPL7L1P5, HMGB3P14, IL15, CCT5, TFF2, RP11-454F8.2, MTPAP, RP11-411B6.6, GPR25, OR2L1P, GTPBP8, CCT8P1, EMBP1, ADCY7, LYPD4, OR10Q2P, MRPS31P5, ACP3, RP11-168A11.4,
RP11-16E18.1, KLF12, RP11-343H5.4, KRT17P5, POLR2KP1, SNRPFP1, CCDC89, ATP6V1G1P4, AC069257.6, ADH5, IKZF3, ERAP2, SUMO2P2, AC243790.1, PDCD5P1, CT62, SPSB2, AL365202.1, RP11-292K15.2, GSDMA, CCL16, SYT6, KLHL7, SEPSECS, DRG2,
ANXA13, RP11-114M5.1, LRG1, MIMS1, GINS4, WDR83OS, MARCKS, TGIF1, RP11-566K19.11, RP11-113K21.1, GAPDHP49, RP5-964H19.2, MYRFL, FTLP4, NT5C1B-RDH14, OBI1, XPNPEP3, VDAC1P8, NDUFB4P3, ACER2, KCTD18, RP11-348H3.2, BDH2, AC010677.5, RP11-90P5.1,
AFG1L, BNIP3P35, LA16C-431H6.6, RPS7P15, H3P6, RP11-339F13.2, UQCC4, C3orf49, SLC25A5P3, CMTM6, PMF1, LINS1, HNRNPA1P16, CKAP5, FTH1P23, UBLCP1, RP4-612B15.2, CERS3, RP11-142L4.2, PGBD4, MATN2, PPP1R3A, AQP10, ZNF221, RP1-223D17.1,
RP11-286N22.8, WARS1P1, RPL18AP16, AC144530.1, ADAM1B, EEF1A1P31, AC090286.2, SELENOK, CH17-270A2.2, MKI67, HIGD1AP15, DGUOK, TSEN15, C9orf85, RP11-39C10.1, SDR42E1, TNK1, ZNF534, CABP5, GARIN4, WIPI1, RHBDD3, GTF2F2, RP11-242C24.2, SPATA31G1,
RP4-612B18.1, KDM5B, TOR1AIP2, DEDD, EID2B, DPH5, GANC, RPL19P20, DYNLT1, SAXO1, ANAPC13, CELA1, GAPDHP24, RP11-132J14.3, RP11-369K16.1, MOCS3, RPL7AP66, AC090774.2, CWC22, TMEM40, AC068044.1, TMEM186, PAFAH2, DNMT3A, SLFN12L,
FTLP10, FHDC1, SIPA1, F2, OTOA, GPR151, RPS27L, RP11-333A23.2, ZNF569, CCNQ, RP4-789D17.4, HSPD1P1, DCAF7, KCTD6, RPS2P45, AKR7L, HMGB3P4, FAM124B, CSNK1A1, HAUS1, SLC52A1, DMRTB1, INSL3, RPL7AP60, SLC26A5,
XRCC6P3, AOC4P, ACSM6, EPGN, RP11-463O9.1, IL12A, APEX1, AC113618.2, ANAPC10, CARM1LP, RP11-613M10.9, PAQR5, ATP5MKP1, TAF7, ARIH1, HMGB1P8, PLEKHA3, CCDC110, MLLT10, CRTC3, PLA2G3, EEF1E1P1, IRGM, RPL23AP46, SH2D3A
